Hedgehog signaling molecule family
Homo sapiens, HGNC gene groups

References: PMID:25549322.

Identifier: HGNC group 1373

Members (3):
- DHH (desert hedgehog signaling molecule)
- IHH (Indian hedgehog signaling molecule)
- SHH (sonic hedgehog signaling molecule)
